Organism: Homo sapiens
Source: DisGeNET, all sources
Class: Neoplastic Process

Score 0.3 or more (164):
PTEN, SCD, CCND1, BCL2, BRCA1, CDH1, CDK4, EGFR, ESR1, FHIT, FN1, GATA3, HIF1A, HRAS, KRAS, EPCAM, MET, MYC, PGR, ABCB1, PTGS2, STAT3, TGFB1, TP53, VHL,
TP63, ACTB, GSTP1, CSF2, TYMP, RB1, TGFBR2, TSHR, PTGS1, RBP1, SOX9, EZR, ESR2, KRT5, ANXA1, BCL2L1, CDC42, DNMT1, STMN1, LGALS7, MT-CO1, PKM, PPARA, TPM3, ACTN4,
ALCAM, AQP1, ATP7B, DES, EEF1A1, LPL, MGP, PEBP1, PIK3R1, TLR4, RHOA, BLM, ENO1, GGT1, GSTT1, IL6ST, KITLG, FURIN, PLAUR, PTBP1, RASA1, SGK1, SNCG, STAT5A, TRPS1,
YWHAZ, CASK, TP53I3, SPINT2, PLK2, CORO1A, ANGPTL4, ACKR3, ACTG1, ADCY5, ANXA4, CAPZB, KYAT1, CCNH, SCARB1, CDS1, CNN3, COL5A1, CSF3, CSN2, CSN3, SLC25A10, DBI, DNMT3B, DUSP6,
S1PR1, EIF5A, EPHX1, FABP4, ACSL1, EFEMP1, GATM, GNAI2, GSS, HBA1, HNRNPA1, ID3, ID4, INSIG1, MDH2, MIF, NDN, OXT, PDGFA, PGAM1, PHB1, PRLR, PSMA4, PSME1, PTN,
RAN, RASGRF2, RBP4, RCN1, RPL3, RPL6, RPS14, S100A6, SELENOP, SRSF2, SLC12A2, SNRPD3, SOD2, PRDX2, TF, THRSP, TKT, TLE4, UBE2I, UCP2, XDH, VAMP8, URI1, LIN7A, TSC22D1,
MPZL1, GDA, MRC2, BASP1, MERTK, PADI4, LY96, NSMF, G0S2, LSR, KRT71, TMEM37, TUBB2B, GLYCAM1

Score 0.1 to 0.3 (136):
HPGD APC CDKN1B FGFR3 H3-3B MLH1 MSH2 SMARCA4 STK11 ATP5IF1 KIT POLE POLD1 BCL10 AKT1 ALK AR ATM BMI1 BRAF BRCA2 CA9 CASP3 RUNX3 CD40
CD44 CDK2 CDKN1A CDKN2A CDKN2B CDX2 CEACAM5 CEACAM3 CEACAM7 CTNNB1 DCC DKC1 EGF EPHB2 ERBB2 ERBB3 ERG EZH2 FASN FGF3 FOXM1 MSH6 HGF HMGA1 HTC2
IFI27 IGF1 IGF1R IGF2 IL6 CXCL8 L1CAM LGALS3 SMAD4 MDM2 MGMT MMP1 MMP2 MMP7 MMP9 MMP11 MRC1 ABCC1 MSH3 MT-CO2 MUC1 MUC2 MUC4 MUC5AC MUTYH
NME1 NRAS PCNA PIK3CA PIK3CB PIK3CD PIK3CG PLAG1 PPARG MAPK1 PSMD9 PTCH1 RET RPE65 S100A4 SDC1 CXCL12 SLC2A1 SMARCB1 SOX2 SPP1 TERT TFE3 TFF1 TGFA
NKX2-1 TNF TP73 TYMS UVRAG VEGFA VIM PAX8 HMGA2 ARID1A PDLIM7 ZNRD2 DCTN6 HPSE CKAP4 RASSF1 NLRP1 TBC1D9 SIRT1 SEC14L2 CD274 TMED7 KRT20 INTS2 MIB1
CDC73 NUTM1 RSPO1 TICAM2 MALAT1 MIR21 TMED7-TICAM2 MTCO2P12 LOC110806263 H3P23 H3P10

Score below 0.1, mostly text-mined (2162):
AKT2, CTTN, ETS1, ETV6, FGF2, IL2, TACSTD2, MMP14, PSG2, THBS1, PROM1, AMACR, ARHGAP24, PARP1, ALB, FAS, BAX, CAV1, CLDN4, F9, FGFR1, FOLH1, MTOR, GAST, MDK,
MKI67, NEU1, NOTCH1, TAS2R38, SAI1, SKP2, TIMP1, TIMP2, CXCR4, CCDC6, MTA1, NEURL1, CBX7, SLC12A9, SLCO6A1, GSTK1, CD24, BUB1, CCNE1, CD34, CLU, E2F1, EWSR1, IFNG, MDM4,
MMP13, MUC6, SERPINE1, PIP, PLK1, PPP2R1A, PRL, RAD51, TMPRSS2, TTF1, TWIST1, NAPSA, SCO2, PDZK1IP1, CHEK2, SATB2, ADGRE2, FOXP3, COMMD3-BMI1, KLK3, CEACAM1, BMP2, ADGRE5, CHGA, CYP1A1,
CYP19A1, DAP, FGF4, FGFR2, GNAS, IDH2, IL4, IL10, KRT18, RPSA, SMAD2, MC2R, MCL1, MEN1, NTRK1, PLAU, RAF1, RARB, ROS1, SCN1A, SNAI1, SRC, AURKA, ZEB1, TIMP3,
BECN1, KLF4, CIB1, SUB1, SGSM3, MARCKSL1, MUC16, NACC1, HOTAIR, AREG, BAAT, CASR, CD40LG, CDK1, CDC25A, CDH13, CTSK, CUX1, EPHA2, ERBB4, FAP, GAPDH, GPC3, GLI1, GRP,
FOXA1, TNC, IDO1, KRT14, KRT19, LGALS1, MME, NCAM1, POMC, RELA, S100A9, MAP2K4, SMARCA1, FSCN1, SST, SYP, TAP1, TERC, TFF3, TXN, VDR, VEGFC, DYNLL1, ABCC3, TNFSF10,
EBAG9, MSLN, AGR2, PDPN, PTP4A3, ANXA10, BRD4, HPGDS, ANO1, FBXW7, MMP26, ASPSCR1, VTCN1, WLS, MTDH, SCGB3A1, LINC01194, MIR145, MIR155, MIR210, MIR34A, MIR375, ADM, ALDH1A1, ANXA2,
XIAP, AQP3, BNIP3, BSG, KLF5, CALCA, CCKBR, CCND2, CCND3, CDH3, CKS1B, COL11A2, GADD45A, NQO1, DMBT1, EIF4E, EIF4EBP1, EPHB4, F2R, FLNB, FOS, FOSB, GHRH, NR3C1, GSK3B,
HLA-A, HSP90AA1, IGFBP5, IGFBP7, IL15, ILK, CD82, KDR, LGALS9, MAGEA1, MMP3, MSMB, MST1, MYB, MYCN, MYOD1, NFE2L2, NOTCH3, NTRK3, PRKN, PAX2, PLG, PMS2, PRCC, MAP2K7,
PSEN2, PTHLH, PTPRJ, CCL2, SLC5A5, SNAI2, SMARCA2, SOX10, SPARC, STAT1, SYT1, HNF1A, HNF1B, TG, TGFBR1, TSC1, TSC2, XRCC1, FOSL1, BAP1, USO1, EIF3A, CCN6, SQSTM1, DCLK1,
AURKB, ABCG2, NPEPPS, BCAR1, ZEB2, DLEC1, MVP, CDK2AP2, DLC1, NXF1, KHDRBS1, CTCF, COPS5, IL24, RPP14, WIF1, PEG10, DICER1, CADM1, NOX1, AGO2, PDCD4, EML4, LAMTOR2, SF3B6,
WWOX, IMP3, LAPTM4B, PDXP, SALL4, NDRG2, PCDH10, GORASP1, WNK1, MAGED4B, LOXL4, ANKRD30A, CKS1BP7, DDX53, NEAT1, TAS2R64P, MIR100, MIR205, MAGED4, H3P8, ABO, AFP, AGER, NR0B1, ALOX15,
APBA2, APEX1, ASCL1, BAG1, BAGE, BCHE, BUB1B, CALB2, CALR, CASP1, CASP8, CCK, CD36, CD68, CDKN1C, CDX1, CEACAM4, CISH, ABCC2, COX8A, CPOX, CSE1L, CSF1, CTLA4, CXADR,
CYP24A1, DAXX, ACE, DHCR24, DUSP1, EPS8, ERCC1, FANCF, FLI1, FRA16D, GABPA, GATA4, GHRHR, GJB2, GLB1, GPX3, GRB7, GSN, H2AX, HDAC2, HLA-C, HMGB1, HNF4A, HOXA9, HSPA1A,
HSPA1B, IDH1, IGFBP3, IL9, CXCR2, ING1, IRS1, ITGAV, JUN, JUNB, JUND, KRT7, LCN2, LEP, LGALS8, LOX, SMAD7, MAGEA3, MAL, MCC, MCM2, MCM7, MMP15, MSI1, MTHFR,
MUC3A, MYD88, NEDD4, NFATC1, PAWR, PDGFRB, PDK1, PECAM1, PIM1, PLA2G1B, PRKACA, MAPK3, PROS1, PSMD7, RBL2, S100A1, S100B, TARBP2, TBX1, TERF2, TIAM1, TLE1, TOP2A, TP53BP1, TPBG,
HSP90B1, UCHL1, WNT2, WT1, XPO1, XRCC3, XRCC5, ZNF217, SCLC1, TFPI2, NCOA3, AXIN1, AXIN2, SPARCL1, RECK, LGR5, UNC5C, SOCS1, ADAM9, CFLAR, SPHK1, MBD2, SOCS3, TMSB10, ARHGEF2,
TBPL1, BAG3, PTGES, CYTIP, AKT3, ABCB6, RABEPK, LANCL1, TUBB3, CRTAP, STAG2, MALT1, EBNA1BP2, CASP14, TINF2, NUPR1, PSAT1, LEF1, TLR9, OTUD4, TUG1, AKR1B10, CXCL16, SMYD3, MUL1,
MCPH1, NANOG, TMPRSS13, RIOX2, LMLN, IL33, ANIB1, CBLL2, H19, ARMH1, LIN28B, LIAT1, MIR126, MIR182, MIR200B, MIR214, MIR221, MIR29B1, MIR29B2, LGALS7B, POTEF, H3P28, NAT2, PLIN2, JAG1,
ALOX5, ANGPT1, ANGPT2, ANXA5, BIRC2, FASLG, ARG1, RHOC, ARR3, ASPH, ATF1, ATP2A3, ATR, ATRX, AXL, BAK1, BCL2A1, BDNF, C3, DDR1, CALM1, CALM2, CALM3, CASP9, SERPINH1,
KRIT1, CD9, CD38, CD63, CD74, CDC6, CDC20, CDH2, CDH11, CDH17, CEBPA, CGA, CGB3, CHD1, CHEK1, CHUK, CMA1, CCR5, KLF6, CLDN7, CPT1A, CRABP1, CRABP2, CRYZ, CSF1R,
VCAN, CTSB, CTSD, CTSL, CYLD, CYP1A2, CYP1B1, CYP27B1, CD55, DAPK1, DDIT3, DMP1, DPP4, DPT, DUSP4, EDNRB, EIF4G2, ELF5, ENO2, EP300, EPHA1, EPHA5, EPHB1, EPHB3, EPHB6,
ETS2, FABP5, FBN2, FGF7, FGF8, VEGFD, FOXC1, FOXJ1, FOLR1, FOSL2, FRA7G, FSHR, FUT4, XRCC6, GATA6, GCNT1, GFAP, GH1, GHR, GHSR, GLO1, GLS, GLUL, GOT2, GPX2,
GRN, CXCL1, GSTA4, GTF2H1, HAS1, HAS2, NRG1, HHEX, HIC1, HK2, HLA-B, HLA-DRB1, HLA-G, HMOX1, FOXA2, HPN, HSPA4, HTN3, ICAM1, ID1, CCN1, IL1A, IL1B, IL1RN, CXCR1,
IL13, INHA, INHBB, INSR, IRF1, ITGA5, EIF6, KIF2A, KISS1, KRT8, KRT15, KRT17, LEPR, LHCGR, LOXL2, LRP1, LRPAP1, MXD1, MAD2L1, SMAD3, MFGE8, MELTF, MAP3K11, KMT2A, MOS,
CD200, MPO, MRE11, MXI1, MYCL, NEDD9, NEUROD1, NFKB1, NOS2, NOTCH4, NPM1, YBX1, ROR2, OPCML, OTX2, P2RX5, PAEP, SERPINB2, PAK1, REG3A, PDCD1, SLC26A4, SERPINB5, PIGR, PKP2,
PLA2G2A, PLCD1, PML, POU5F1, PTPA, PRKAR1A, PKN1, PSMD2, PTGDS, PTGER4, PTMA, PTPRA, RAB1A, RAD21, RAD51C, RAD52, RARA, RARRES1, RBBP8, REG1A, REST, RNASE3, SCTR, SEL1L, SFRP1,
SFTPC, ST3GAL4, PMEL, STIL, SLC2A2, SLC6A2, SLC12A3, SLC16A1, HLTF, SPG7, SPINK1, SPN, SSTR2, ST14, SULT2A1, SYK, TACR1, TCF4, TCF21, TMBIM6, TEP1, TERF1, TFAP2A, TFAP2C, TGFBI,
TGM2, THBD, THBS2, TM7SF2, TMSB4X, TPD52, TPO, VCL, VCP, VDAC1, VRK2, YY1, ZNF146, ZMYM2, USP7, TFEB, PSCA, NR4A3, ANP32A, PLA2G6, CUL4A, GEMIN2, PPM1D, BHLHE40, PDE5A,
TNKS, EIF3H, TNFRSF25, TNFSF13, ADAM15, TNFRSF6B, DLK1, INPP4B, CCN4, KSR1, F2RL3, GPRC5A, SCAF11, ZBED1, PTTG1, NHERF2, COX5A, ATG5, CLOCK, TRAF4, KLK4, ISG15, ESPL1, MTSS1, KEAP1,
NR1I3, ABI1, TSPAN1, RAD50, NAMPT, TRIM13, SPRY2, RAMP3, RACK1, YAP1, CFDP1, SEMA4D, MRPL28, CD226, SIX2, RBBP9, NES, ADAM28, SMR3B, LYVE1, RALBP1, UBE2C, PSIP1, STRAP, LZTS1,
GALNT6, RRAS2, ZHX2, KDM4C, LPIN1, SIRT3, TRAM1, LPAR3, SMUG1, NUP62, SULT4A1, PART1, EHF, INTS6, GREM1, BBC3, DKK3, MCAT, MCTS1, NOB1, NXT1, CERS2, DELEC1, GEMIN4, F11R,
LINC00328, DCTN4, CLDN18, ZBTB7A, SIRT7, SIRT6, MED15, TERF2IP, UGT1A7, EGLN1, XAF1, TESC, PBRM1, ZNF654, RAB20, PBK, GKN1, SMYD2, SCYL1, HACE1, KLHL1, ANKRD36B, CCAR2, ZNF350, LGR6,
CDCP1, PINK1, GATM, SLC52A2, LIN28A, CAMKMT, PPP1R2C, SESN2, REG4, PPP1R1B, TCHP, ING5, MAP1LC3A, KDM2B, CGB5, CGB8, ARL11, CMTM3, RBM45, CD109, MUC17, GATA5, CTCFL, LRATD2, ADAMTS18,
MED19, ALKBH3, CASC2, STEAP2, CAGE1, MACC1, PWAR4, MIR124-2, MIR125A, MIR17, MIR183, MIR20A, MIR200C, MIR222, MIR223, MIR34B, MIR93, MIR135B, MIR324, MIR424, MIR451A, MIR497, CXADRP1, SYCE1L, KLLN,
H3P9, ACACA, ACACB, ACVR1, ADAM8, ADAR, ADARB1, AP2A1, AFM, AGT, AGTR2, AGXT, ALDH2, ALDH3A1, ALDOA, AKR1B1, ALOX15B, ALPI, ALPP, AMHR2, AMPD1, ANPEP, APAF1, APBA1, BIRC3,
APOA1, APOB, APOBEC1, APOD, APP, APRT, AQP5, ARHGDIA, ARHGDIB, BMAL1, ARSA, STS, ASCL2, ATF3, ALDH7A1, ATP5F1E, ATP6V1E1, AVP, AZGP1, B2M, BAD, BGN, BID, PRDM1, CXCR5,
BMP7, BRS3, BTC, TSPO, C1QBP, C5AR1, VPS51, CA2, CA8, CA11, CAD, CAPN2, CAPS, CASP2, CASP5, CASP6, CASP7, CASP10, CAT, RUNX2, RUNX1, CBR1, CBS, CCNB1, CCNG1,
CCNG2, CD247, CD14, CD28, CD47, CD70, CDC25B, CDH4, CDK5, CDK6, CDKN2C, CDKN2D, CDKN3, CEBPB, CEBPD, CELP, CFL1, RCC1, CHI3L1, CKS2, PLK3, COL4A2, COL11A1, MAP3K8, CLDN3,
CPT2, CR2, CREBBP, CREM, CRKL, CRP, CSH1, CSK, CST3, CST6, CTAG1B, CTBP1, CCN2, CTH, CTNNA1, CTNNA2, CTNND1, CTNND2, CTSE, CTSZ, CYP2A6, CYP3A7, CYP2E1, CYP3A5, CYP4B1,
CYP17A1, CYP26A1, DAB2, DACH1, DAG1, BRINP1, DBN1, DCN, DEFB1, DEFB4A, TIMM8A, DNMT3A, DPYD, ATN1, DSC1, DSC2, DSG2, DUT, DVL2, DVL3, E2F3, E2F4, EDNRA, EEF1A2, EFNA1,
EFNB2, EGR1, EIF1AX, EIF2S1, EIF4A1, EIF4A2, ELAVL1, ELK3, ELN, EMD, MARK2, ENG, EPAS1, EPHA4, EPHA7, ERCC2, EREG, ETFA, ETV4, ETV5, F3, F8, FABP1, FABP3, FABP7,
FANCC, FAH, PTK2B, FBLN1, FBLN2, FBN1, FBP1, FCGR3A, FCGR3B, FECH, FGF1, FGF6, FGF13, FGFR4, FH, FKBP4, FOXO3, FLG, FLII, MLANA, FLNC, FLOT2, FLT1, FLT4, NR5A2,
NR5A1, FUS, FUT1, FUT3, FUT6, G6PC1, GALNT3, GATA1, GDF1, GDI2, GFI1, GJB1, GCLC, GCLM, GNAQ, GNRHR, SFN, GRB2, GRIA2, GRIK2, GRM1, PDIA3, GRPR, GSPT1, GTF2H4,
GUSB, GZMM, HAGH, HAS3, HDAC1, HDGF, HLA-DPB1, HLA-E, HMGCS2, HMMR, HOXA@, HOXA4, HOXA7, HOXA10, HOXB@, HOXB1, HOXB5, HOXC@, HOXC8, HOXD10, HP, HES1, HSD3B1, HSPA2, HSPA8,
DNAJB1, HSPG2, HYAL1, IAPP, IARS1, IBSP, IRF8, ID2, IFNA1, IFNA13, IFNB1, IGFBP2, IGFBP4, IGHG1, IL6R, IL11RA, IL12RB2, IL13RA2, IL17A, CXCL10, INSL3, INSM1, EIF3E, ITGA6, ITGA2,
ITGA9, ITGAE, ITGAM, ITGAX, ITGB4, ITK, JAK2, KCNA5, KCNH2, KIF5B, KLK2, LAG3, LAMA4, LAMB1, LAMC2, LASP1, LDHA, LDHB, LDLR, LGALS4, LMAN1, LMNA, LPA, LSAMP, LTB,
CYP4F3, LTBP3, LTF, BCAM, LUM, TM4SF1, MARCKS, SMAD6, MAGEA2, MAGEB2, MAN2C1, MAPT, MAX, MB, MBD1, MCM3, MEF2A, MEST, MFAP1, SCGB2A1, MGAT5, SCGB2A2, CD99, MIP, FOXO4,
MMP8, MMP10, MPG, MPP3, MPST, MST1R, MTAP, MT-CO3, MTF1, NUDT1, MTR, NAP1L1, CEACAM6, NBN, NUCLEOLIN, NF1, NFIB, NFKB2, NGF, NGFR, NME2, NNMT, NOS1, NOS3, NPY,
PNP, NPC1, NPPA, NPTX2, NRDC, NT5E, NTHL1, ROR1, DDR2, NTS, NTSR1, OGG1, OPA1, TNFRSF11B, ORM1, OTX1, OXTR, P2RX1, P2RX3, P2RX4, P2RX7, P2RY1, P2RY2, P4HB, PRDX1,
PAX6, PAX7, PCBP1, PCBP2, PCDHGC3, PCM1, PDCD2, PDGFRA, PDGFRL, PDHA1, ENPP1, PDZK1, PFKM, PGC, PGK1, SLC25A3, PI3, PIK3C3, PKHD1, PLAT, PLCG1, PLD1, PLD2, FXYD3, PLP2,
PLXNB1, PMAIP1, PMP22, SEPTIN4, POLB, POLD2, POLH, POLR2F, POU1F1, POU2F1, PPARD, PPIA, PPL, PPP1R3A, PPP2R2A, PPP2R5C, PRB1, SRGN, PRKAA1, PRKAA2, PRKAB1, PRKCA, PRKCB, PRKD1, PRKDC,
MAPK6, MAPK7, MAPK8, MAP2K1, PRNP, PROX1, PRPS1, LGMN, PRSS1, KLK6, PSMA5, PSMB6, PSMC6, PSMD8, PTAFR, PTK2, PTK6, PTMAP4, PTMS, PTPN12, PTPN13, PTPRB, PTPRC, PTPRF, PTPRM,
PTX3, ABCD3, PXN, PYGM, RAC1, RAD17, MOK, RANBP2, RAP1A, RAP1GAP, RAP2B, PLAAT4, RBBP4, RBBP6, RBP2, UPF1, REV3L, RFC1, TRIM27, RGS2, RIT2, RNASEL, RNH1, RNPEP, RP9,
RPA1, RPL19, RPL29, RPL31, RPS6, RPS27A, RRAD, RRAS, RRBP1, RRM1, RXRA, S100A2, S100A5, S100A7, S100A10, SAA1, SAA4, SALL1, MAPK12, SAT1, SATB1, CCL5, CCL21, CXCL5, SDHD,
SEA, SELE, SEMA3F, SET, SFRP2, SGTA, SHBG, SHC1, SHH, ST6GAL1, SIM2, SIX1, SKIL, SLC3A2, SLC5A2, SLC5A4, SLC19A1, SLC20A1, SLCO1A2, SLC22A1, SLC22A3, SMN1, SMN2, SMO, SNAP25,
SNX1, SOS1, SOX4, SOX11, SP1, SPINT1, SPRR3, SPTA1, SRF, TRIM21, SSRP1, SSTR1, SSTR4, SSTR5, SS18, ST3, ST13, STAT6, TBXT, TACR2, ADAM17, TAGLN, MAP3K7, TAL1, TAPBP,
TARBP2P1, TAFAZZIN, ELOC, TBX3, TCF7, TCF7L2, GCFC2, TRD, DYNLT2, CRIPTO, TDO2, TEK, TFPI, TGFB2, THAS, THBS4, THOP1, THY1, TLN1, SEC62, TSPAN8, TMPO, TNFAIP6, TPM1, TPT1,
CRISP2, TRAF1, HSP90B2P, TRPM2, TSG101, TTR, TNFRSF4, UBE2B, UBE2E2, UPK1B, UCN, UFD1, SLC35A2, SCGB1A1, UGT1A, UGT2B7, UMPS, USP4, NR1H2, UPK2, UQCRFS1, VEGFB, VIL1, VIP, VLDLR,
VRK1, VTN, WNT5A, WNT7B, WNT10B, WNT11, XPA, XPC, YES1, SF1, ZFP36, ZBTB16, PRDM2, BSND, FZD5, SEMA3B, ST8SIA4, GHS, ST7, ADAM12, PTP4A2, USP5, CDK2AP1, MIA, CHAF1B,
TKTL1, H4C9, FZD4, FZD7, H4C1, H4C4, H4C6, H4C12, H4C11, H4C3, H4C8, H4C2, H4C5, H4C13, H4C14, HYAL3, MAD1L1, LTBP4, RAD54L, CUL4B, CUL2, PPFIA1, MMP23B, MMP23A, PLPP2,
RNASET2, AKR1C3, NCOA1, EIF3B, EIF3I, HYAL2, ADAM19, RIPK1, CD164, TNFRSF11A, TNFRSF10B, TNFRSF10A, CDKL1, IQGAP1, NRP2, NRP1, SOCS2, GGH, HDAC3, ALKBH1, CDK5R1, ALDH1A2, NR1I2, APLN, PER3,
CCNA1, MBD4, P4HA2, HAP1, ANGPTL1, ASH2L, CLDN6, CLDN2, CLDN1, USP14, LATS1, SLC16A4, SLC16A3, SMC3, P2RX6, CCNB2, ATG12, DYRK1B, SLC6A5, LPAR2, OSMR, BUB3, DEDD, MTA2, NOLC1,
IL32, AIMP1, CNOT8, SLIT2, LHX2, LONP1, RECQL4, LPXN, TMPRSS11D, TJP2, NTN1, GSTO1, AIM2, ITM2A, GDF15, CXCL14, MINPP1, APOBEC3B, PRDX6, AKAP12, RNF14, FEZ1, MDC1, KDM4A, GREB1,
DOCK4, STARD8, TOX, PCLAF, BMS1, ARMCX2, SETDB1, TOX4, WASHC5, AP5Z1, CD302, DMTF1, CASP8AP2, BCL2L10, CHAF1A, HUWE1, PTPRU, ARL4A, TRAP1, OPTN, ADGRG2, RNF41, CALCRL, EIF1, GPA33,
GLYAT, RAMP2, RAMP1, NET1, KATNB1, CRISP3, TFG, MICU1, NDRG1, ST3GAL6, NDC80, WFDC2, RAPGEF3, PRMT5, LYPLA1, SLC30A9, HOXB13, CAP1, KAT5, UBD, PRDX4, ARL6IP5, OLFM4, CXCL13, SLC34A2,
SCGN, ARID3B, TRIM16, POSTN, IGF2BP1, IGF2BP2, CXCR6, DLL3, PTGES3, MAP3K2, KDM5B, SEPTIN9, NEU3, PPP1R13L, SLC26A1, BLCAP, MAGED2, EHMT2, TOMM34, ERP29, RAB40B, TMED10, COPS6, KCNQ1OT1, TENT4A,
TMEM115, TOPBP1, DNAJB4, ADAMTS8, CEP43, PTPRT, ZWINT, KAT7, FSTL1, MAP4K1, PKP3, PTENP1, DUSP10, KLF8, PARK7, ACKR5, PDAP1, RHOBTB3, DIS3, SBNO2, MMRN1, RAB3GAP1, SIRT2, DKK1, P2RX2,
TPX2, KDM2A, SPEN, KDM1A, PDS5B, SMG1, NCOA6, EPB41L3, LRCH1, RHOBTB2, SIK2, PDS5A, ATP11A, SYNE1, AHCYL2, CBX5, SUZ12, ANP32D, ANP32CP, SRRM2, ZNF281, PRAME, PIK3R5, PSD4, CDK20,
ARL2BP, EML2, TFIP11, RASGRP3, CIZ1, GCA, SPDEF, BAMBI, KLK5, PRDX5, ABI3BP, RCHY1, TMEM158, SOSTDC1, SNED1, CHD5, KLK13, SPAG8, PHGDH, FBXO8, FBXO5, LHX6, AGO1, AATF, HAVCR1,
RNU1-1, HBP1, PELP1, B3GAT1, SLC39A1, SIGLEC9, IL17C, SRPX2, DHDH, ADAMDEC1, RBMS3, RPS6KA6, RABGEF1, POLL, POLM, SLCO1B3, DLL1, FLVCR1, RGCC, SETD2, DROSHA, PYCARD, CTNNA3, UHRF1, SENP1,
CNOT7, PSMC3IP, HOOK2, HILPDA, DUOX2, NOX4, IL22, LAP3, NDUFA13, KLHL5, SH3GLB1, METTL9, HSD17B12, DCXR, HSPA14, PLCE1, NIN, IGF2-AS, ABI3, PHF20, PAIP2, TLR7, ARMCX1, SLC22A17, TNFRSF12A,
UBR5, ATRAID, POLK, SCARA3, VGLL1, SCLY, IL23A, SUFU, ACSL5, ARID4B, TMEM8B, RSF1, LRP1B, SHC3, PTOV1, FXYD5, DCUN1D1, WNT4, RETREG1, ING3, DLL4, UGT1A10, UGT1A8, UGT1A6, UGT1A5,
UGT1A9, UGT1A4, UGT1A1, UGT1A3, GTPBP2, RBFOX1, LY6K, TET2, APTX, PGPEP1, NSD3, TMEM70, PINX1, PRPF38B, PIWIL2, RMDN3, SLC25A36, SBNO1, UBA6, QRSL1, LARP6, LGR4, ZNF331, TRPV6, DDX43,
SAGE1, ITLN1, FERMT1, NLRP2, LIMS2, CCDC88A, CHFR, CACNA2D3, ADCY10, KDM3A, USE1, ASH1L, BAIAP2L1, NXF2, CCL28, DIABLO, MUC13, SPHK2, RAD18, UGGT1, PNO1, C1GALT1, LXN, EMSY, CHPT1,
ADAMTS9, CCNL1, TWSG1, CAMK1D, CD248, GFOD3P, CBX8, ARID1B, MTA3, MTUS1, XPO5, ZNF398, CFAP97, TRMT9B, EP400, CIP2A, SCUBE2, MUC3B, TP53INP2, OVOL2, NTN4, HRH4, AFAP1, CLSPN, GOLPH3,
LRRC4, CENPK, FBRS, MMP25, HHIP, CSMD1, CSRNP1, TMPRSS3, SMURF2, CCDC136, CREB3L2, GINS3, MRPL41, STK33, BRD9, GGCT, ATG9A, MAPKAP1, MMP28, FSD1, ATP13A3, RNASEH2B, TIPE2, RHBDF2, NEIL1,
TBL1XR1, ZNF750, CSPP1, EPHX3, HDAC11, ASRGL1, MUS81, TET1, CD276, ITIH5, COL18A1, EGFL8, SLC38A1, TXNDC5, MAP1LC3B, NETO2, QTRT1, SCRT1, SOX7, FSD1L, ATAD3B, MRO, FGFBP2, BRIP1, MAGT1,
ANTXR1, SLC49A3, PROK1, LZTS2, MAK16, KISS1R, SPZ1, LOXL3, FOXD2-AS1, HAVCR2, RSPO3, ZNF382, SLC49A4, RBM17, MYLK2, NKD1, SLC45A3, ZIC5, NAV3, SIGLEC12, CTU1, STARD13, ALKBH8, WDR20, LEMD1,
FOXQ1, LIMS3, AZIN2, MAL2, STK11IP, FBXO32, CTHRC1, ACSM1, SLC26A8, LRG1, MRGPRX3, MRGPRX4, SLC16A10, TWIST2, MMP21, TMEM132D, H4C16, ALKBH2, TDRD9, B4GALNT2, PIGU, GPR151, HT, KRT72, GSC,
ISM2, PWAR1, DACT3, C1orf52, PHF13, IL23R, SIK1, SEPTIN10, LRATD1, TAFA4, CMTM8, CREBRF, RDH10, TAMALIN, SLC5A8, EML5, OXER1, DACT2, BHLHA15, RLS1, FLCN, PRSS55, NAIF1, CT83, SLC25A43,
DLEU7, RSPH9, HOXA11-AS, GPRC6A, MAPK15, CTAG1A, TCERG1L, MRGPRX1, MAGEA2B, LYPD5, LINC00319, TMED10P1, TRIM59, GADL1, IGFBPL1, NUP43, NCR3LG1, C12orf75, MUC21, FENDRR, LINC00511, KLHL31, LINC00997, MIRLET7B, MIRLET7E,
MIR106A, MIR106B, MIR10A, MIR124-1, MIR132, MIR134, MIR139, MIR142, MIR143, MIR144, MIR150, MIR152, MIR15A, MIR15B, MIR181A2, MIR191, MIR192, MIR199B, MIR200A, MIR203A, MIR211, MIR215, MIR23A, MIR23B, MIR29C,
MIR30C1, MIR30C2, MIR30E, MIR31, MIR34C, MIR96, MIR98, LHX8, LINC01191, VN1R17P, ZFAS1, GPR166P, XRCC6P5, MIR133B, MIR325, MIR370, MIR372, MIR373, MIR383, MIR429, H4C15, MIR491, MIR202, MIR493, MIR498,
MIR505, MIR483, SNHG6, POU5F1P3, POU5F1P4, FABP9, LINC00273, UCA1, ANXA8, GGTLC5P, NME1-NME2, MIR588, MIR92B, MIG7, MIR654, ANXA8L1, GGTLC3, GGT2P, KRT8P3, HULC, CCR2, GGTLC4P, TDRG1, HPP1, MIR708,
MIR885, MIR944, MIR760, GAEC1, TSTD1, HEY, LIMS4, DEFB4B, MIR664A, MIR1301, PCNA-AS1, HOTTIP, H3P41, MIR4284, OCLN, CCAT1, SNHG16, C8orf17, MICA, TMX2-CTNND1, P2RX5-TAX1BP3, ERVW-4, SPRY4-IT1, PCAT1, HIF1A-AS2,
CYP3A7-CYP3A51P, PGR-AS1, PANDAR, CASC9, SIK1B, LOC102724560, LOC105373985, LOC111589215, H3P17, H3P30, H3P42, H3P47

Disease: Carcinoma
UMLS: C0007097
